signal recognition particle receptor complex
Sus scrofa, Gene Ontology annotations

A transmembrane heterodimeric protein located in the membrane of the rough endoplasmic reticulum. Both subunits contain GTPase domains with which signal recognition particle interacts. In the presence of GTP and SRP receptor, SRP is released from the ribosome-nascent chain complex.

Identifier: GO:0005785
Synonyms: SR complex
Parent terms: is a membrane protein complex; is a endoplasmic reticulum protein-containing complex; part of rough endoplasmic reticulum membrane
Aspect: cellular component
Evidence codes: IBA biological aspect of ancestor; IEA electronic annotation

Genes annotated directly (2):
- SRPRA (SRP receptor subunit alpha): part of, IEA
- SRPRB (SRP receptor subunit beta): part of, IBA
